Organism: Homo sapiens
Source: ChEA3 tissue library, lung
Content: genes co-expressed with the factor in samples of this tissue

Co-expressed genes (300):
TBPL1 VDAC3 HSBP1 SVBP GTF2A2 VCF2 METTL22 GTF3C6 IFT25 NDUFAF4 SYTL4 DNAJC15 CAMTA1 DYNLL1 SAP18 ATP5PF PDCD10 TVP23B WASHC3 LSM1 POMP ATP6V1G1 C18orf32 RBX1 SERF2
SVIP SMIM7 NDUFA6 UQCR11 ITGB3BP OST4 ATP5F1E NDUFAF3 SPRYD7 ARMCX6 ACOT13 UQCRH SFT2D1 POLR2G NDUFB4 EIF1 CGRRF1 STMP1 TRAPPC5 KIAA1586 NKIRAS2 ETFRF1 DYNLRB1 RIT1 LYPLAL1
NDUFA5 GABARAPL2 AIG1 NDUFC1 MFSD2B RCHY1 SKP1 ZNF271P SWI5 PARK7 LAMTOR2 TMEM60 TPRKB PTRHD1 ACTR10 RP11-111H13.1 SLC25A53 NT5C3A COX7B TRAPPC1 NDUFA1 PLA2G12A CRBN BEX3 NDUFA11
PTGES3L LY6G5C ATP6V0E1 CARD19 FAM32A MTHFD2L ATP5IF1 NBDY ZCCHC17 LSM3 FAAP20 EMC3 C1orf167 ACTL11P DIMT1 FAM161B UBL5 DAD1 NAA38 USP9YP4 CMC2 SUPT4H1 TRIM58 SMYD3 AP000705.8
LAMTOR1 HIGD1A CH17-472G23.2 TCEAL8 AC007906.1 CCT6A2P GFI1B MIF4GD RP11-80H18.3 MPC1 GET1 ACP1 PIP4P2 RPL23AP2 UBE2E3 COX17 UFD1 MRPL57 TNNC2 KLHL27 LCA5L CCT6A3P BOLA2 WHAMMP2 BRK1
FKBP1B BET1 PRTFDC1 SDHAF2 C1orf50 NUDCD2 TTC33 BBLN MCUR1 TMEM219 ANKRD55 GMPR SCLT1 CIDECP1 VKORC1 PCMT1 BEX4 ARMCX7P TXNL4B C22orf39 LRRC28 MRPS18C TXNL1 LYRM1 TMEM40
MCMDC2 TZMP1 ARLN SEPTIN7 RWDD3 TRAPPC2 PF4 SPIN2B CDK5RAP1 GLYATL1P2 PXT1 CA13 GSTO1 RGS10 RNF181 CRYL1 PET100 H3P6 HEMGN CABP5 AKAP19 MRPL34 PIGP CHURC1 PTP4A2P2
DUSP28 NT5M FTLP2 CAMKMT PIN4 ACSBG1 ISCA2 MED12L TMEM91 ALOX12 DDTL MTRNR2L7 NAT8B NDUFB3 PLEKHA8P1 SMDT1 PPBPP2 BSCL2 TMEM70 TMA7 ITGA2B RBMX2P3 AMN1 SNCA GNG11
TBXA2R CMTM5 CATSPER2P1 RABIF MTHFS COMMD3 KGD4 DYTN HBQ1 NFE2 LIPC MPIG6B SIRAL1 RP11-208P4.1 GNAZ NT5C3AP1 H2AJ ZMYND12 RAB4A ZFAND2A VPS29 FUNDC1 COX6C RP11-673C5.1 SNRNP27
ANAPC11 RP3-370M22.8 TMEM50A CXCR2P1 CLEC1B GPX4 SLC39A3 ZRANB3 ZFAND2B SNRPN ST20 H2AC6 FAM110A PLAAT1 RAB32 KIF2A TCTA LSM6 RP11-124D2.7 ENKUR SCGB1C2 GP6 RSPH14 MKKS TRNT1
GRAP2 PTP4A2 FTH1P10 LY6G6F RP11-1180F24.1 SMIM30 RP11-578F21.9 TARS3 CEP162 CCDC175 RP11-310N16.1 GASK1A ACRBP IFI27L1 LYPD5 NFYC MLH3 PPBP RGS6 ZNF385D YBX1P3 FAM204A AGBL5 SNRPG WBP4
M1AP RGS18 GP1BA METTL21EP CFAP161 EDF1 ZFAND1 MAX GSTA6P GLYATL1P1 PVALB DAPP1 COA8 CBR4 PGBD4P1 CENPK PFDN4 POLR2J P2RY12 TRAPPC2B TREML1 LLPH SCGB1C1 LGALS12 RP11-142C4.5

Transcription factor: FAM200B (zinc finger BED-type containing 11)
